Disease: autosomal recessive nonsyndromic deafness 44
Species: Drosophila melanogaster
Database: Alliance of Genome Resources disease annotations
Description: An autosomal recessive nonsyndromic deafness that has material basis in mutation in the ADCY1 gene on chromosome 7p12.
Identifier: DOID:0110501
Synonyms: ADCY1-RELATED CONDITION; autosomal recessive deafness 44; AUTOSOMAL RECESSIVE NONSYNDROMIC HEARING LOSS 44; DFNB44
Parent terms: is a autosomal recessive nonsyndromic deafness
Evidence codes: IEA electronic annotation

Associated genes (1):
- rut (rutabaga): implicated via orthology, IEA based on ADCY1 (Hsa)
